Organism: Homo sapiens
Source: Enrichr library Virus-Host PPI P-HIPSTer 2020
Set type: human proteins that interact, or are predicted to interact, with a virus or viral protein
Resource: http://phipster.org/

Genes (16):
ATM, BRCA1, CTNNB1, ELAVL1, ESR1, GRB2, MDM2, NPM1, SRC, STAT1, STAT3, TAP2, TERF2, TK1, VCAM1, VCP

Gene set: Human papillomavirus type 54 replication protein (gene: E1)
